Sensorimotor Neuropathy
Homo sapiens, Harmonizome dataset DisGeNET Gene-Disease Associations

Link: https://www.disgenet.org/browser/0/1/0/C1112256
Set type: disease
Association: gene-disease associations curated from genetic association studies
Measurement: genetic association by data aggregation from genome-wide association and other genetic association studies

Genes (88):
- SH3TC2 (SH3 domain and tetratricopeptide repeats 2)
- SPG7 (SPG7 matrix AAA peptidase subunit, paraplegin)
- AMACR (alpha-methylacyl-CoA racemase)
- NFASC (neurofascin)
- CNTN1 (contactin 1)
- PDYN (prodynorphin)
- UCHL1 (ubiquitin C-terminal hydrolase L1)
- PNKP (polynucleotide kinase 3'-phosphatase)
- TDP1 (tyrosyl-DNA phosphodiesterase 1)
- PIK3R5 (phosphoinositide-3-kinase regulatory subunit 5)
- APTX (aprataxin)
- POLG (DNA polymerase gamma, catalytic subunit)
- PDK3 (pyruvate dehydrogenase kinase 3)
- TTR (transthyretin)
- ATXN2 (ataxin 2)
- BSCL2 (BSCL2 lipid droplet biogenesis associated, seipin)
- PHYH (phytanoyl-CoA 2-hydroxylase)
- XPA (XPA, DNA damage recognition and repair factor)
- MT-ND3 (mitochondrially encoded NADH dehydrogenase 3)
- DNM2 (dynamin 2)
- ABHD12 (abhydrolase domain containing 12, lysophospholipase)
- AFP (alpha fetoprotein)
- IARS2 (isoleucyl-tRNA synthetase 2, mitochondrial)
- DNAJC3 (DnaJ heat shock protein family (Hsp40) member C3)
- RRM2B (ribonucleotide reductase regulatory TP53 inducible subunit M2B)
- IGHMBP2 (immunoglobulin mu DNA binding protein 2)
- MT-ND4 (mitochondrially encoded NADH dehydrogenase 4)
- SBF2 (SET binding factor 2)
- CLCF1 (cardiotrophin like cytokine factor 1)
- NGLY1 (N-glycanase 1)
- HADHB (hydroxyacyl-CoA dehydrogenase trifunctional multienzyme complex subunit beta)
- COL6A1 (collagen type VI alpha 1 chain)
- SPTLC2 (serine palmitoyltransferase long chain base subunit 2)
- AFG3L2 (AFG3 like matrix AAA peptidase subunit 2)
- SOD1 (superoxide dismutase 1)
- GDAP1 (ganglioside induced differentiation associated protein 1)
- MPZ (myelin protein zero)
- GALC (galactosylceramidase)
- DNM1L (dynamin 1L)
- RNASEH1 (ribonuclease H1)
- SPTLC1 (serine palmitoyltransferase long chain base subunit 1)
- MT-ND1 (mitochondrially encoded NADH dehydrogenase 1)
- SETX (senataxin)
- KIF5A (kinesin family member 5A)
- MT-ATP6 (mitochondrially encoded ATP synthase 6)
- AIFM1 (apoptosis inducing factor mitochondria associated 1)
- HGF (hepatocyte growth factor)
- PEX7 (peroxisomal biogenesis factor 7)
- MME (membrane metalloendopeptidase)
- SACS (sacsin molecular chaperone)
- KIF1A (kinesin family member 1A)
- DARS2 (aspartyl-tRNA synthetase 2, mitochondrial)
- MRE11 (MRE11 double strand break repair nuclease)
- AHCY (adenosylhomocysteinase)
- NEFL (neurofilament light chain)
- LAMA2 (laminin subunit alpha 2)
- RPIA (ribose 5-phosphate isomerase A)
- TFG (trafficking from ER to golgi regulator)
- SLC52A2 (solute carrier family 52 member 2)
- RFC1 (replication factor C subunit 1)
- CLP1 (cleavage factor polyribonucleotide kinase subunit 1)
- GBA2 (glucosylceramidase beta 2)
- MAG (myelin associated glycoprotein)
- NEFH (neurofilament heavy chain)
- FDX2 (ferredoxin 2)
- PLA2G6 (phospholipase A2 group VI)
- HADHA (hydroxyacyl-CoA dehydrogenase trifunctional multienzyme complex subunit alpha)
- HINT1 (histidine triad nucleotide binding protein 1)
- B4GALNT1 (beta-1,4-N-acetyl-galactosaminyltransferase 1)
- MT-ND5 (mitochondrially encoded NADH dehydrogenase 5)
- MAL (mal, T cell differentiation protein (MAL blood group))
- TYMP (thymidine phosphorylase)
- OPA1 (OPA1 mitochondrial dynamin like GTPase)
- IFRD1 (interferon related developmental regulator 1)
- DHH (desert hedgehog signaling molecule)
- MPV17 (mitochondrial inner membrane protein MPV17)
- ATP1A1 (ATPase Na+/K+ transporting subunit alpha 1)
- XRCC1 (X-ray repair cross complementing 1)
- PPP2R2B (protein phosphatase 2 regulatory subunit Bbeta)
- LY6E (lymphocyte antigen 6 family member E)
- MT-ND6 (mitochondrially encoded NADH dehydrogenase 6)
- BAG3 (BAG cochaperone 3)
- SCYL1 (SCY1 like pseudokinase 1)
- GJB1 (gap junction protein beta 1)
- PEX6 (peroxisomal biogenesis factor 6)
- MT-ND2 (mitochondrially encoded NADH dehydrogenase 2)
- IGFALS (insulin like growth factor binding protein acid labile subunit)
- SLC12A6 (solute carrier family 12 member 6)
